Organism: Rattus norvegicus
Source: miEAA, miRBase Seed family mature

microRNAs (1):
rno-miR-1912-5p

microRNA set: GCUCAUU
